Activated memory T cell, Brain
Homo sapiens, CellMarker 2.0

Papers: A case report of clonal EBV-like memory CD4 + T cell activation in fatal checkpoint inhibitor-induced encephalitis. Nature medicine 2019 (PMID 31332390)
Tissue: Brain
Condition: normal

Marker genes (3):
- CD45RO: experiment (PMID 31332390)
- GZMB (granzyme B): experiment (PMID 31332390)
- Ki67: experiment (PMID 31332390)
